Organism: Homo sapiens
Source: miEAA, GO Annotations indirect mature

microRNAs (9):
hsa-miR-7850-5p, hsa-miR-93-5p, hsa-miR-203a-3p, hsa-miR-153-5p, hsa-miR-6760-3p, hsa-miR-3978, hsa-miR-129-5p, hsa-miR-6835-3p, hsa-miR-589-3p

microRNA set: positive regulation of branching morphogenesis of a nerve (GO:1905492)
